ALG1 (Saccharomyces cerevisiae): relations recorded in curated interaction databases

ALG1 interacts with ALG11 (IntAct/BioGRID) [PMID 15044395]; ALG2 (IntAct/BioGRID) [PMID 15044395]; MMP1 (BioGRID) [PMID 16093310]; NSG1 (BioGRID) [PMID 16093310]; PMP2 (IntAct/BioGRID) [PMID 16093310]; SSA1 (BioGRID) [PMID 22940862]; VMA21 (IntAct/BioGRID) [PMID 16093310]; WBP1 (IntAct/BioGRID) [PMID 16093310].